Organism: Saccharomyces cerevisiae S288C
Source: Gene Ontology annotations
Aspect: cellular component
Evidence codes: IDA direct assay; IPI physical interaction

Genes annotated directly (3):
- LIP1 (sphingosine N-acyltransferase subunit LIP1): part of, IDA PMID:15692566; IPI PMID:15692566
- LAG1 (sphingosine N-acyltransferase LAG1): part of, IDA PMID:15692566; IPI PMID:15692566
- LAC1 (sphingosine N-acyltransferase LAC1): part of, IDA PMID:15692566; IPI PMID:15692566

GO term: acyl-CoA ceramide synthase complex
A protein complex that catalyzes the reaction acyl-CoA + sphingosine = CoA + N-acylsphingosine. In S. cerevisiae it contains three subunits: lag1, lac1 and lip1.
Identifier: GO:0061576
Parent terms: is a catalytic complex
